Relations of Homo sapiens PSG9 in curated interaction databases, through Pathway Commons

PSG9 interacts with APOL2 (IntAct/BioGRID) [PMID 26186194, 28514442, 33961781]; ARMS2 (IntAct) [PMID 19696174]; ATP6V1E1 (IntAct/BioGRID) [PMID 26186194, 28514442]; BAG1 (BioGRID) [PMID 34428256]; CCDC85C (IntAct/BioGRID) [PMID 26186194, 28514442, 33961781]; CELSR3 (IntAct/BioGRID) [PMID 26186194, 28514442, 33961781]; COLGALT2 (IntAct/BioGRID) [PMID 26186194, 28514442, 33961781]; EEF1A1 (IntAct/BioGRID/HPRD) [PMID 16169070]; HSPD1 (IntAct/BioGRID) [PMID 30021884]; LRIF1 (BioGRID/HPRD) [PMID 16169070]; NEFL (BioGRID) [PMID 26186194]; NEFM (BioGRID) [PMID 26186194]; PSG1 (IntAct/BioGRID) [PMID 26186194, 28514442, 33961781]; PSG3 (IntAct/BioGRID) [PMID 26186194, 28514442, 33961781]; PTPN12 (IntAct/BioGRID/HPRD) [PMID 15231748]; RIF1 (IntAct) [PMID 16169070]; SECISBP2L (IntAct/BioGRID) [PMID 26186194, 28514442, 33961781]; SHCBP1 (IntAct/BioGRID) [PMID 26186194, 28514442, 33961781]; SMAD2 (IntAct/BioGRID/HPRD) [PMID 15231748]; SMAD4 (BIND/IntAct/BioGRID/HPRD) [PMID 15231748]; SMAD9 (IntAct/BioGRID) [PMID 26186194, 28514442, 33961781]; TGFB1 (IntAct) [PMID 27389696]; ZBTB44 (IntAct/BioGRID) [PMID 26186194, 28514442, 33961781]; ZMYM1 (IntAct/BioGRID) [PMID 26186194, 28514442, 33961781].